Kinase: MUSK (muscle associated receptor tyrosine kinase)
Species: Homo sapiens
Database: KEA3, STRING.bind library
Content: physical partners from STRING

Interacting proteins (65):
A1BG-AS1, ACVR1B, AGRN, ALK, BDNF, BGN, BIRC6, BMP4, BMPR1A, CASK, CAV3, CHRNB1, CHRNG, COLQ, CRK, CRKL, DLG5, DOK7, DVL1, EGFLAM, FRS2, FZD1, GRAP, GRAP2, GRAPL,
GRB2, GRID2IP, IGDCC3, IRS1, IRS2, LGR5, LNX1, LRP4, MAGI3, NGF, NTF3, NTF4, PAK1, PAK2, PAK3, PAK4, PAK5, PATJ, PDZD2, PDZRN3, PLCG1, PLCG2, PTPRA, PTPRD, PTPRE,
PTPRF, PTPRS, RAPSN, RINL, SDK2, SGK3, SRC, WNT2, WNT2B, WNT3, WNT3A, WNT4, WNT5A, WNT5B, WNT7A
